PMC5374322 F2
Homo sapiens, Enrichr library PFOCR Pathways 2023

Study: PMC5374322
Set type: genes read from a pathway figure of a published paper
Resource: https://pfocr.wikipathways.org/

Genes (10):
- CTNNB1 (catenin beta 1)
- IL6R (interleukin 6 receptor)
- KRAS (KRas proto-oncogene, GTPase)
- LIN28B (lin-28 RNA binding posttranscriptional regulator B)
- MYC (MYC proto-oncogene, bHLH transcription factor)
- PDCD4 (programmed cell death 4)
- PTEN (phosphatase and tensin homolog)
- SMAD4 (SMAD family member 4)
- TGFBR2 (transforming growth factor beta receptor 2)
- TP53 (tumor protein p53)
